Arsenic metabolism and reactive oxygen species generation
Homo sapiens, Harmonizome dataset WikiPathways Pathways 2024

Link: https://www.wikipathways.org/pathways/WP5233.html
Set type: pathway
Association: protein-pathway associations from curated pathways
Measurement: association by literature curation

Genes (10):
AS3MT, ATP1A1, CAT, COA3, GSTO1, MT-ND1, SDHA, SOD1, UQCRFS1, VDAC1
